Organism: Homo sapiens
Source: GenCC gene-disease validity submissions

Genes (2):
- ITGA2B (integrin subunit alpha 2b): moderate (autosomal dominant, Ambry Genetics); definitive (autosomal dominant, ClinGen) PMID:6213621 PMID:6460044; strong (autosomal dominant, Labcorp Genetics (formerly Invitae)) PMID:19336737 PMID:21454453; strong (autosomal dominant, PanelApp Australia) PMID:1638023 PMID:8282784
- ITGB3 (integrin subunit beta 3): strong (autosomal dominant, PanelApp Australia) PMID:18065693 PMID:19336737

Disease: platelet-type bleeding disorder 16
Identifier: MONDO:0008552
